Organism: Nakaseomyces glabratus CBS 138
Source: Gene Ontology annotations
Aspect: biological process
Evidence codes: IEA electronic annotation

Genes annotated directly: acts upstream of or within, IEA (5):
CAGL0E06160g, VPS34, CAGL0G06358g, CAGL0L10472g, CAGL0I07271g

Further genes annotated to more specific terms (1):
CAGL0G06754g

GO term: ascospore-type prospore membrane formation
The process in which the nascent membrane forms at the meiotic outer plaque and grows until closure occurs and forespores, or prospores, are formed.
Identifier: GO:0032120
Synonyms: forespore membrane biosynthesis; forespore membrane formation; FSM assembly; FSM biosynthesis; FSM formation
Parent terms: is a developmental process involved in reproduction; is a cellular component assembly involved in morphogenesis; is a membrane assembly; is a meiotic cell cycle process; part of ascospore-type prospore assembly
Child terms with annotated genes: spore membrane bending pathway (1)
